# PMC10335935-41588 2023 1428 MOESM5 ESM.xlsx-Table S10 pQTL MR-Unnamed 8 NR3C2

Organism: Homo sapiens
Source: Enrichr library Rummagene transcription factors
Set type: gene sets mined from supplementary tables of open-access papers
Resource: https://rummagene.com/

Genes (32):
- ADAMTSL2 (ADAMTS like 2)
- ADPGK (ADP dependent glucokinase)
- AGRN (agrin)
- BDNF (brain derived neurotrophic factor)
- BRICD5 (BRICHOS domain containing 5)
- C9 (complement C9)
- CD36 (CD36 molecule (CD36 blood group))
- CLSTN3 (calsyntenin 3)
- COMT (catechol-O-methyltransferase)
- CSF2RA (colony stimulating factor 2 receptor subunit alpha)
- CXCL9 (C-X-C motif chemokine ligand 9)
- DAG1 (dystroglycan 1)
- DCXR (dicarbonyl and L-xylulose reductase)
- DLL4 (delta like canonical Notch ligand 4)
- DRGX (dorsal root ganglia homeobox)
- EIF3G (eukaryotic translation initiation factor 3 subunit G)
- ENG (endoglin)
- EPHA4 (EPH receptor A4)
- F2 (coagulation factor II, thrombin)
- IL1R2 (interleukin 1 receptor type 2)
- JAG1 (jagged canonical Notch ligand 1)
- KIRREL2 (kirre like nephrin family adhesion molecule 2)
- KREMEN1 (kringle containing transmembrane protein 1)
- NOTCH1 (notch receptor 1)
- PLK1 (polo like kinase 1)
- PPP3R1 (protein phosphatase 3 regulatory subunit B, alpha)
- RNF150 (ring finger protein 150)
- SEMA6B (semaphorin 6B)
- SPON2 (spondin 2)
- TEK (TEK receptor tyrosine kinase)
- TLL1 (tolloid like 1)
- VPS26A (VPS26 retromer complex component A)

Study: PMC10335935
